Structure: future prosencephalon neural fold
Species: Mus musculus
Database: Alliance of Genome Resources curated wild-type expression
Identifier: EMAPA:16146
Parent terms: is a future brain neural fold; part of future prosencephalon
Child terms with annotated genes: future prosencephalon neural crest (3)
Aspect: anatomical structure

Genes expressed here (26):
- Adh7 (alcohol dehydrogenase 7 (class IV), mu or sigma polypeptide): (TS12, RNA in situ) PMID:8621625
- Bmp4 (bone morphogenetic protein 4): (TS13, RNA in situ) PMID:9056639
- Bmp5 (bone morphogenetic protein 5): (TS13, RNA in situ) PMID:9056639
- Chst15 (carbohydrate sulfotransferase 15): (TS13, RNA in situ) PMID:17051481
- Cnot1 (CCR4-NOT transcription complex, subunit 1): (TS13, RNA in situ) PMID:31006510
- Dlg1 (discs large MAGUK scaffold protein 1): (TS13, knock-in reporter) PMID:11238884
- Dlx5 (distal-less homeobox 5): (TS12, RNA in situ) PMID:10433912
- Dmrt3 (doublesex and mab-3 related transcription factor 3): (TS13, RNA in situ) PMID:14516663
- Efnb3 (ephrin B3): (TS13, RNA in situ) PMID:8808709
- Epha7 (Eph receptor A7): (TS13, RNA in situ) PMID:8541219; (TS12, RNA in situ) PMID:8541219; 1 more
- Ephb2 (Eph receptor B2): (TS13, immunohistochemistry) PMID:8134103
- Fgfr1 (fibroblast growth factor receptor 1): (TS12, RNA in situ) PMID:1321062
- Frat1 (frequently rearranged in advanced T cell lymphomas): (TS12, knock-in reporter) PMID:10534617
- Gpr161 (G protein-coupled receptor 161): (TS12, RNA in situ) PMID:18250320
- Hesx1 (homeobox gene expressed in ES cells): (TS12, knock-in reporter) PMID:22007134; (TS12, RNA in situ) PMID:8939602
- Hsd17b12 (hydroxysteroid (17-beta) dehydrogenase 12): (TS13, knock-in reporter) PMID:20130115
- Kctd11 (potassium channel tetramerisation domain containing 11): (TS13, RNA in situ) PMID:12186855
- Pax6 (paired box 6): (TS13, RNA in situ) PMID:7789273
- Pecam1 (platelet/endothelial cell adhesion molecule 1): (TS12, RNA in situ) PMID:7956830
- Sall1 (spalt like transcription factor 1): (TS12, RNA in situ) PMID:14613977
- Sfn (stratifin): (TS12, RNA in situ) PMID:14613977
- Six3 (sine oculis-related homeobox 3): (TS12, RNA in situ) PMID:17084678
- Sox1 (SRY (sex determining region Y)-box 1): (TS12, immunohistochemistry) PMID:9550729
- Tcf12 (transcription factor 12): (TS12, RNA in situ) PMID:15018808
- Tsc22d1 (TSC22 domain family, member 1): (TS13, RNA in situ) PMID:10473130
- Wnt8b (WNT family member 8B): (TS13, RNA in situ) PMID:10441746; (TS12, RNA in situ) PMID:10441746

Further genes annotated to more specific terms (2):
- Itga4 (integrin alpha 4)
- Sox10 (SRY (sex determining region Y)-box 10)
